glutathione disulfide oxidoreductase activity
Schizosaccharomyces pombe, Gene Ontology annotations

Catalysis of the reaction: 2 glutathione + electron acceptor = glutathione disulfide + electron donor.

Identifier: GO:0015038
Synonyms: glutathione disulphide oxidoreductase activity
Parent terms: is a disulfide oxidoreductase activity
Child terms with annotated genes: glutathione-disulfide reductase (NADPH) activity (1); glutathione dehydrogenase (ascorbate) activity (1)
Aspect: molecular function
Evidence codes: IBA biological aspect of ancestor; IDA direct assay; IEA electronic annotation; IMP mutant phenotype

Genes annotated directly (5):
- grx1 (glutaredoxin Grx1): enables, IDA PMID:10672936; IMP PMID:11118633; IMP PMID:14503856; IMP PMID:15358115; 2 more
- grx2 (glutaredoxin Grx2): enables, IMP PMID:15358115; IMP PMID:15865206; IBA; IEA
- grx3 (CIA machinery monothiol glutaredoxin Grx3): enables, IMP PMID:16258244; IBA; IEA
- grx4 (CIA machinery monothiol glutaredoxin Grx4): enables, IMP PMID:16175211; IEA
- grx5 (monothiol glutaredoxin Grx5): enables, IMP PMID:16258240; IEA

Further genes annotated to more specific terms (2):
gst4, pgr1
